Organism: Mus musculus
Source: NCI-Nature Pathway Interaction Database, Enrichment Map gene sets
Note: members projected from human orthologs

Genes (4):
Plk1 Plk4 Plk2 Plk3

Pathway: Polo-like kinase signaling events in the cell cycle
